Organism: Homo sapiens
Source: TISSUES (Jensen lab), knowledge channel; confidence from 1 to 5
Aspect: BrendaTissueOBO

Genes annotated directly: confidence 4, UniProtKB-RC (331):
61E3.4.4-001, A1A525_HUMAN, ABCB1, ABCC4, ACER3, ACOX1, ACP2, ACSS1, ACTR1A, ADI1, AHCYL1, ALOXE3, AMPD2, AMT, ANKRD50, ARK2C, ARL3, ARNT, ATL1, ATP11C, ATP13A2, ATP1A3, ATP1B2, ATP2C1, BCL7A,
BDH2, BICD1, BST1, BTN3A1, C1GALT1C1, CABLES1, CACFD1, CACNG5, CAMK2B, CAPN12, CCKAR, CCSAP, CD84, CD99L2, CDK16, CENPM, CES4A, CGREF1, CHMP2B, CHORDC1, CHRNA2, CLDN2, CLPTM1, CORO1B, CPOX,
CREB3L3, CRYZ, CSDE1, CSGALNACT1, CSRP1, CUX1, CX3CR1, DAZAP2, DDTL, DDX3Y, DEPP1, DGKG, DLGAP1, DMTF1, DNAJC19, DNAJC6, DOCK7, DPCD, DPH6, DUSP22, DYNC1I2, ECE2, EFTUD2, EIF3M, ELAC2,
ELAPOR2, ELOVL4, EMC4, EML2, EPS15L1, ERI2, ERMN, ESM1, ETF1, EXOC5, FAM107B, FAM161A, FEM1B, FGF12, FHL1, FMO1, FUCA2, FYTTD1, GAB3, GABRR1, GALC, GARNL3, GAS7, GEMIN8, GFAP,
GIMAP1, GLMP, GNAZ, GNPDA1, GPC6, GRAMD1B, GRAMD2B, GRB7, GSTO2, H2BC9, HACE1, HAGH, HCN4, HEXA, HLCS, HMGCR, HRH3, HSPB8, HTR2A, HYLS1, IFI16, IGFBP7, IL1RAPL2, IL20RB, IL32,
IRAG1, IRX6, ISCA1, ITGA6, JAM3, KCNC2, KCNQ3, KIAA0319, KLF8, KLHL13, LACTB2, LAMP5, LAYN, LDLR, LGALS1, LGALS3, LMTK1, LPAR1, LPAR4, LPIN1, LRP3, LRRN4, LRRTM3, LSS, MAP10,
MAP2K4, MAP7, MAP7D2, MARCHF3, MAX, MCF2, MCL1, MDGA2, MICAL1, MICU1, MINPP1, MITF, MOBP, MPC2, MRPL36, MYCL, MYNN, NADK, NAPB, NCBP3, NDRG4, NDUFA8, NEUROD4, NKD1, NOL4,
NSF, NT5C3A, OGDHL, OPALIN, OSBP2, OTOF, PAK6, PAM, PARK7, PCDHB6, PCYT1B, PDE4B, PDE5A, PDHA1, PDIA6, PHLDA3, PIGG, PIGT, PLEKHA7, PLSCR3, PLSCR4, PNCK, PNPLA7, POC5, PPARD,
PPFIA2, PPP2R1B, PPP2R2C, PRKACA, PRKACB, PRKCH, PSMD6, PTP4A1, PTPRA, PTPRN, QCR10_HUMAN, RAB37, RAB5B, RAB6A, RAD51D, RAPGEF3, RAPGEF4, RASL12, RBBP5, RFX8, RFXAP, RGN, RGS4, RGS7BP, RGS8,
RILP, RIMS1, RIPK3, RNASEH2A, RND2, RO60, RPP38-DT, RRP12, RSU1, RTCB, RTN4IP1, SAA1, SAA2, SACM1L, SAFB2, SART3, SCAMP5, SCARB2, SCG3, SDC4, SDR39U1, SECISBP2, SERPINE2, SGPP1, SGPP2,
SH2D5, SHANK1, SIRAL2, SIRPA, SKP2, SLC11A2, SLC17A6, SLC18A3, SLC23A2, SLC25A46, SLC27A4, SLC35D1, SLC45A3, SLC4A11, SLC6A13, SLCO1C1, SLCO2B1, SMAP2, SMIM29, SNCA, SNRNP35, SNRPD3, SNX10, SOCS5, SORBS2,
SOS1, SPIRE1, SPOCK3, SRRT, SRSF10, STAP1, STKLD1, STRIP1, STXBP3, SYNPO, SYT15, TBCE, TBXAS1, TCAF2, TGFA, TGFB2, TIMM17B, TLE4, TMED4, TMEM11, TMEM232, TMEM233, TMEM53, TMPRSS9, TMT1B,
TNFSF10, TOP3A, TPST1, TRIM34, TRIM36, TRIM6, TSN, TUBGCP3, TXNRD1, UBE2L3, UBE2Q2, UQCR11, USP46, USP8, VARS2, WAC, WWC1, YAF2, YAP1, ZEB1, ZFC3H1, ZFP1, ZFYVE27, ZNF10, ZNF189,
ZNF286A, ZNF493, ZNF691, ZNF75D, ZSCAN20, ZZEF1

Term: thalamus
The largest subdivision of the diencephalon that consists chiefly of an ovoid mass of nuclei in each lateral wall of the third ventricle and functions in the integration of sensory information.
Identifier: BTO:0001365
Parent terms: part of diencephalon
